small visceral yolk sac
Mus musculus (genes given as human orthologs), Harmonizome dataset MPO Gene-Phenotype Associations

reduced size of the extraembryonic tissue membrane, formed from the visceral endoderm and the extraembryonic mesoderm, which is located ventral to the embryonic disc and is connected to the presumptive midgut of the embryo (Mammalian Phenotype Ontology, MP_0012131)

Link: http://www.informatics.jax.org/searches/Phat.cgi?id=MP:0012131
Set type: phenotype
Association: gene-phenotype associations from phenotyping studies of knockout mice
Measurement: association by various assays depending on phenotype

Genes (7):
- DNMT1 (DNA methyltransferase 1)
- EXOC4 (exocyst complex component 4)
- FGFR1 (fibroblast growth factor receptor 1)
- HNF4A (hepatocyte nuclear factor 4 alpha)
- LMO2 (LIM domain only 2)
- PTK2 (protein tyrosine kinase 2)
- TFDP1 (transcription factor Dp-1)
